Organism: Homo sapiens
Source: Harmonizome dataset GO Biological Process Annotations 2025
Set type: biological process
Association: gene-biological process associations from curated gene annotations
Measurement: association by literature curation

Genes (12):
- CX3CR1 (C-X3-C motif chemokine receptor 1)
- DYSF (dysferlin)
- GRN (granulin precursor)
- IFI35 (interferon induced protein 35)
- IFNG (interferon gamma)
- LBP (lipopolysaccharide binding protein)
- NMI (N-myc and STAT interactor)
- PLCG2 (phospholipase C gamma 2)
- SBNO2 (strawberry notch homolog 2)
- SYK (spleen associated tyrosine kinase)
- TREM2 (triggering receptor expressed on myeloid cells 2)
- TYROBP (transmembrane immune signaling adaptor TYROBP)

Gene list: macrophage activation involved in immune response
A change in morphology and behavior of a macrophage resulting from exposure to a cytokine, chemokine, cellular ligand, or soluble factor, leading to the initiation or perpetuation of an immune response. (Gene Ontology, GO_0002281)
Link: http://amigo.geneontology.org/amigo/term/GO:0002281
